Gene list: PMC8455365-mmc2.xlsx-Comparison-B2 DOWN
Species: Homo sapiens
Database: Enrichr library Rummagene signatures
Study: PMC8455365
Set type: gene sets mined from supplementary tables of open-access papers
Resource: https://rummagene.com/

Labelled down (207):
ABCC4, ABTB3, ACSS3, AGT, AHNAK2, ALKAL2, ALKBH2, ANO5, ANXA6, APOC3, AQP1, ARHGEF19, ARHGEF39, ASCL2, AXIN2, BICD1, CCDC106, CCDC175, CCDC24, CD200, CD8B, CD8B2, CDCA7, CDK5R1, CELF5,
CENPH, CENPN, CFTR, CHGA, CHGB, CILP2, CLCA1, CLU, CNTN3, CNTN4, COL1A1, CPQ, CPXM2, CRYM, CUTC, CXCL1, CXCL2, CXCL3, CXXC4, CYP4X1, DAB1, DACT2, DHRS9, DPP10, DTNA,
DUT, ECM1, ECM2, EEF1A2, EEF1E1, ELAPOR1, ENC1, EREG, ERO1B, EXOSC5, F7, FAM184A, FAM50B, FBXO17, FCGBP, FGD5, FIGNL1, FLYWCH2, FNBP1, FOXA2, G0S2, GABBR1, GCG, GPHRA, GPHRB,
GPX3, GRAMD1A, GRIA4, GSDMA, HAAO, HAUS5, HES6, IFNLR1, IL17RB, INHBB, KCNAB2, KHDRBS3, KIF3C, KYAT1, LAMB1, LCA5, LEF1, LGR5, LIMK1, LIN7A, LOXL1, LRAT, LRP8, MCM2, MCM6,
MELTF, MEX3A, MIF, MSI1, MT1X, MT2A, MT3, MYH4, NDN, NEFH, NELL2, NEURL2, NOTCH1, NPM3, NRIP3, NRSN2, NRTN, NT5M, NTS, NUP210, OBSL1, OSBPL6, OTUD1, P4HTM, PADI1,
PDE4A, PDE6B, PDGFC, PF4, PF4V1, PGGHG, PHACTR1, PHLDA1, PHYHIPL, PID1, PIEZO1, PLAGL1, PLEKHG4, PLTP, POLE2, PPM1N, PPP3CC, PRKAA2, PRKG1, PSTPIP2, PTAFR, PTGES, PTPRD, PTPRM, PXYLP1,
PYY, PYY3, RAB3B, RAP1GAP2, RETNLB, RFC4, RGMB, RGS16, RHOV, RIMKLB, RNASE1, RNF144B, RNF157, ROBO3, RPRML, SCG3, SCGN, SCN9A, SDC2, SLC39A8, SLCO4A1, SLCO4C1, SMOC1, SORD, SOX9,
SPAG5, SPINDOC, SPINK1, SST, ST6GAL1, STAC3, STK33, SYNE4, SYT11, TACSTD2, TARS2, TBX19, THBS2, TMEM70, TMIGD1, TOMM34, TPH1, TSPYL5, TUBB2B, ULK2, USP13, WASH2P, WASH3P, WASH4P, WASH6P,
WASHC1, WDR91, WIPF1, ZNF250, ZNF503, ZSCAN18, ZSCAN22
